# autosomal recessive spinocerebellar ataxia 15

Organism: Xenopus tropicalis
Source: Alliance of Genome Resources disease annotations
Evidence codes: IEA electronic annotation

An autosomal recessive cerebellar ataxia that has material basis in homozygous mutation in the RUBCN gene on chromosome 3q29.

Associated genes (1):
- rubcn (RUN domain and cysteine-rich domain containing, Beclin 1-interacting protein): implicated via orthology, IEA based on RUBCN (Hsa)

Identifier: DOID:0080057
Synonyms: Salih ataxia; SCAR15
Parent terms: is a autosomal recessive cerebellar ataxia
